Organism: Mus musculus
Source: Alliance of Genome Resources curated wild-type expression
Aspect: anatomical structure

Genes expressed here (6):
- Flna (filamin, alpha): (TS28, immunohistochemistry) PMID:20549728
- Mir125b-1 (microRNA 125b-1): (TS28, RNA in situ) PMID:21643937
- Mir125b-2 (microRNA 125b-2): (TS28, RNA in situ) PMID:21643937
- Mir199a-1 (microRNA 199a-1): (TS28, RNA in situ) PMID:21643937
- Mir199a-2 (microRNA 199a-2): (TS28, RNA in situ) PMID:21643937
- Postn (periostin, osteoblast specific factor): (TS28, immunohistochemistry) PMID:18313657

Further genes annotated to more specific terms (9):
- Carmn (cardiac mesoderm enhancer-associated non-coding RNA)
- Tnr (tenascin R)
- Cspg4 (chondroitin sulfate proteoglycan 4)
- Vasn (vasorin)
- Lum (lumican)
- Dcn (decorin)
- Tagln2 (transgelin 2)
- Bgn (biglycan)
- Klf4 (Kruppel-like transcription factor 4 (gut))

Structure: aorta wall
Identifier: EMAPA:35139
Parent terms: part of aorta
Child terms with annotated genes: aorta tunica adventitia (4); aorta tunica media (7)
